Pcgf6 (polycomb group ring finger 6) (part 3 of 3)
Mus musculus, TFLink, small- and large-scale evidence

Targets, continued:
Pthlh, Ptk2, Ptk2b, Ptk7, Ptma, Ptn, Ptov1, Ptp4a1, Ptp4a2, Ptp4a3, Ptpa, Ptpdc1, Ptpn1, Ptpn11, Ptpn13, Ptpn14, Ptpn18, Ptpn20, Ptpn3, Ptpn4, Ptpn5, Ptpn7, Ptpn9, Ptpra, Ptprb,
Ptprcap, Ptprd, Ptprf, Ptprg, Ptprm, Ptprn, Ptprn2, Ptprr, Ptprs, Ptprt, Ptpru, Ptprz1, Ptrh1, Ptrh2, Ptrhd1, Pts, Pttg1, Pttg1ip, Ptx3, Puf60, Pum2, Pum3, Pura, Pus1, Pus10,
Pus3, Pus7l, Pusl1, Pvalb, Pwp1, Pwwp2a, Pwwp2b, Pwwp3b, Pxdc1, Pxmp2, Pxmp4, Pxn, Pxylp1, Pycr1, Pycr2, Pycr3, Pygl, Pygm, Pygo1, Pyroxd1, Pyroxd2, Pyurf, Qdpr, Qki, Qng1,
Qpctl, Qrfpr, Qrfprl, Qrich1, Qrsl1, Qser1, Qsox1, Qtgal, Qtman, Qtrt1, Qtrt2, R3hcc1, R3hcc1l, R3hdm2, Rab10, Rab11a, Rab11fip1, Rab11fip2, Rab11fip4, Rab11fip5, Rab12, Rab13, Rab14, Rab15, Rab18,
Rab1a, Rab20, Rab21, Rab23, Rab24, Rab26, Rab27a, Rab2b, Rab30, Rab31, Rab32, Rab33b, Rab34, Rab36, Rab37, Rab39b, Rab3b, Rab3c, Rab3d, Rab3gap1, Rab3gap2, Rab3il1, Rab40b, Rab40c, Rab4a,
Rab5a, Rab5b, Rab6a, Rab8a, Rab8b, Rabep1, Rabep2, Rabgap1, Rabgap1l, Rabgef1, Rabggtb, Rabl2, Rabl3, Rabl6, Rac1, Rac3, Racgap1, Rack1, Rad17, Rad18, Rad21, Rad50, Rad51, Rad51ap1, Rad51ap2,
Rad51b, Rad51c, Rad51d, Rad52, Rad54b, Rad54l, Rad54l2, Rad9a, Rad9b, Radil, Radx, Rae1, Raet1d, Raet1e, Raf1, Rag1, Rai1, Rai14, Ralb, Ralbp1, Ralgds, Ralgps2, Ramac, Ramacl, Ramp2,
Ran, Ranbp1, Ranbp2, Ranbp6, Ranbp9, Rangrf, Rap1a, Rap1b, Rap1gap, Rap1gds1, Rap2a, Rap2c, Rapgef1, Rapgef2, Rapgef3, Rapgef4, Rapgefl1, Raph1, Rapsn, Rara, Rarb, Rarg, Rarres1, Rars1, Rasa2,
Rasa3, Rasa4, Rasal1, Rasal3, Rasd2, Rasef, Rasgef1a, Rasgef1b, Rasgef1c, Rasgrf1, Rasgrf2, Rasgrp1, Rasgrp2, Rasgrp3, Rasl10a, Rasl10b, Rasl11a, Rasl11b, Rasl12, Rasl2-9, Rassf1, Rassf2, Rassf3, Rassf4, Rassf5,
Rassf6, Rassf7, Raver2, Rb1, Rbak, Rbbp4, Rbbp6, Rbbp7, Rbbp8, Rbbp8nl, Rbck1, Rbfox2, Rbfox3, Rbis, Rbl1, Rbm12b1, Rbm12b2, Rbm14, Rbm15, Rbm15b, Rbm17, Rbm19, Rbm20, Rbm22, Rbm24,
Rbm26, Rbm33, Rbm34, Rbm38, Rbm39, Rbm42, Rbm43, Rbm44, Rbm46, Rbm47, Rbm48, Rbm4b, Rbm5, Rbm6, Rbm7, Rbm8a, Rbms1, Rbms2, Rbms3, Rbmxl2, Rbp4, Rbpj, Rbpjl, Rbpms, Rbpms2,
Rbsn, Rcan1, Rcbtb1, Rcbtb2, Rcc1, Rcc2, Rccd1, Rce1, Rchy1, Rcn1, Rcor1, Rcor2, Rcor3, Rcsd1, Rcvrn, Rd3, Rd3l, Rdh10, Rdh13, Rdh14, Rdh16f2, Rdh5, Rdx, Rec114, Recql,
Recql4, Reep1, Reep3, Reep4, Rela, Relb, Rell1, Rell2, Reln, Rem1, Repin1, Rere, Rerg, Resf1, Resp18, Ret, Retreg1, Retreg2, Retreg3, Retsat, Rev1, Rex1bd, Rex2, Rexo2, Rexo4,
Rexo5, Rfc1, Rfc3, Rfc4, Rfesd, Rffl, Rfk, Rflna, Rflnb, Rfng, Rfpl4b, Rft1, Rftn1, Rfwd3, Rfx2, Rfx3, Rfx5, Rfx6, Rfx7, Rfx8, Rfxap, Rgl1, Rgl2, Rgma, Rgmb,
Rgp1, Rgs10, Rgs11, Rgs12, Rgs16, Rgs17, Rgs19, Rgs2, Rgs20, Rgs3, Rgs4, Rgs6, Rgs7, Rgs8, Rgs9, Rhbdd1, Rhbdd2, Rhbdd3, Rhbg, Rheb, Rhebl1, Rhno1, Rhob, Rhobtb1, Rhof,
Rhog, Rhoj, Rhox13, Rhpn1, Rhpn2, Ribc2, Ric1, Ric3, Ric8b, Rictor, Rida, Rif1, Rigi, Rilpl1, Rimbp2, Rimbp3, Rimkla, Rimklb, Rims1, Rims2, Rin1, Rin2, Rin3, Ring1, Rint1,
Riok1, Riok2, Riox1, Riox2, Ripk1, Ripk3, Ripk4, Ripor1, Ripor2, Ripply2, Ripply3, Rita1, Rlf, Rlim, Rln3, Rmc1, Rmdn1, Rmi1, Rmi2, Rmnd1, Rmnd5a, Rmp64, Rnase10, Rnase12, Rnase2b,
Rnaseh2a, Rnaseh2b, Rnaseh2c, Rnasek, Rnasel, Rnaset2a, Rnaset2b, Rnd1, Rnf10, Rnf103, Rnf113a2, Rnf121, Rnf122, Rnf123, Rnf125, Rnf128, Rnf13, Rnf130, Rnf135, Rnf139, Rnf14, Rnf141, Rnf144b, Rnf145, Rnf149,
Rnf150, Rnf152, Rnf157, Rnf166, Rnf167, Rnf17, Rnf181, Rnf182, Rnf185, Rnf187, Rnf19a, Rnf19b, Rnf2, Rnf207, Rnf208, Rnf212, Rnf217, Rnf220, Rnf227, Rnf26, Rnf32, Rnf39, Rnf4, Rnf40, Rnf41,
Rnf43, Rnf44, Rnf5, Rnf6, Rnf7, Rnf8, Rnft1, Rnft2, Rngtt, Rnh1, Rnls, Rnmt, Rnpc3, Rnpep, Rnpepl1, Rnps1, Ro60, Robo1, Robo2, Robo3, Robo4, Rock1, Rock2, Romo1, Ror2,
Rora, Rorb, Rorc, Rp9, Rpa1, Rpa3, Rpain, Rpap3, Rpe, Rpf1, Rpf2, Rpgr, Rpl10a, Rpl10l, Rpl11, Rpl12, Rpl13a, Rpl14, Rpl15, Rpl19, Rpl22, Rpl22l1, Rpl23, Rpl26, Rpl27,
Rpl27a, Rpl3, Rpl31, Rpl36, Rpl36a, Rpl37, Rpl37a, Rpl7, Rpl9, Rplp0, Rplp2, Rpn1, Rpn2, Rpp14, Rpp38, Rprd1b, Rprd2, Rprm, Rps10, Rps11, Rps15a, Rps18, Rps18-ps6, Rps19, Rps2,
Rps20, Rps21, Rps23, Rps23rg1, Rps24, Rps25, Rps27a, Rps27l, Rps28, Rps29, Rps3a1, Rps5, Rps6ka1, Rps6ka2, Rps6ka4, Rps6ka5, Rps6kb1, Rps6kc1, Rps6kl1, Rps8, Rpusd1, Rpusd3, Rpusd4, Rraga, Rragb,
Rragc, Rragd, Rrbp1, Rreb1, Rrm2, Rrm2b, Rrn3, Rrp1, Rrp15, Rrp1b, Rrp7a, Rrp8, Rrp9, Rsad1, Rsbn1, Rsf1, Rsl1, Rsl1d1, Rsl24d1, Rsph1, Rsph10b, Rsph3a, Rsph3b, Rsph6a, Rspo1,
Rspo2, Rspo4, Rspry1, Rsrc1, Rsrc2, Rsrp1, Rtca, Rtcb, Rtel1, Rtf2, Rtkn, Rtl4, Rtl5, Rtl6, Rtl8c, Rtn1, Rtn2, Rtn4, Rtn4rl1, Rtn4rl2, Rtp4, Rubcn, Rufy1, Rufy2, Rufy4,
Rundc3a, Rundc3b, Runx1t1, Runx2, Runx3, Rusc1, Rusc2, Rusf1, Ruvbl1, Ruvbl2, Rwdd1, Rwdd2a, Rwdd3, Rxra, Rxrb, Rxrg, Rxylt1, Rybp, Ryr2, Ryr3, S100a1, S100a10, S100a11, S100a13, S100a3,
S100a4, S100a6, S100pbp, S1pr1, S1pr5, Saa4, Saal1, Sack1b, Sack1f, Sack1g, Sack1h, Sacm1l, Sacs, Sae1, Sall3, Sall4, Samd1, Samd11, Samd12, Samd13, Samd14, Samd15, Samd4, Samd8, Samhd1,
Sap25, Sap30l, Sar1b, Sarm1, Sars1, Sart1, Sart3, Sash1, Satb1, Satb2, Sav1, Saxo6, Saysd1, Sbds, Sbf1, Sbf2, Sbk1, Sbk2, Sbno1, Sbno2, Sbspon, Sc5d, Scaf11, Scaf4, Scaf8,
Scai, Scamp3, Scamp5, Scand1, Scap, Scara3, Scarb1, Scarb2, Scd1, Scfd2, Scg2, Scg3, Scgb3a1, Scgn, Schip1, Scly, Scmh1, Scml2, Scml4, Scn1b, Scn2a, Scn3b, Scn4b, Scn5a, Scn8a,
Scn9a, Scnn1a, Scnn1b, Scnn1g, Sco2, Scoc, Scp2, Scrn2, Scrn3, Scrt1, Scrt2, Scube2, Scube3, Scyl1, Sdad1, Sdc1, Sdc2, Sdc3, Sdc4, Sdcbp, Sdccag8, Sde2, Sdf2, Sdf2l1, Sdf4,
Sdha, Sdhaf2, Sdhaf3, Sdhaf4, Sdhc, Sdhd, Sdk1, Sdk2, Sdr39u1, Sdr42e1, Sdr9c7, Sds, Sec11a, Sec11c, Sec13, Sec14l2, Sec14l5, Sec16a, Sec22a, Sec22b, Sec22c, Sec23a, Sec23ip, Sec24a, Sec24b,
Sec24c, Sec24d, Sec31a, Sec31b, Sec61a1, Sec61a2, Sec62, Secisbp2, Sel1l, Sel1l3, Selenbp1, Selenof, Selenoi, Selenok, Selenoo, Selenop, Selenos, Selenot, Selenov, Selenow, Selplg, Sema3a, Sema3b, Sema3c, Sema3d,
Sema3e, Sema3f, Sema4a, Sema4b, Sema4c, Sema4f, Sema4g, Sema5b, Sema6a, Sema6b, Sema6c, Sema6d, Senp1, Senp5, Senp7, Senp8, Sephs1, Sephs2, Sepsecs, Septin1, Septin10, Septin11, Septin2, Septin3, Septin4,
Septin7, Septin8, Septin9, Serac1, Serbp1, Serf1, Serf2, Sergef, Serhl, Serinc1, Serinc2, Serp2, Serpinb6b, Serpinb9b, Serpine2, Serpinh1, Serpini1, Sertad2, Sertad4, Sertm1, Sesn1, Sesn2, Sesn3, Setbp1, Setd1a,
Setd1b, Setd3, Setd7, Setdb2, Setmar, Setx, Sez6, Sez6l, Sez6l2, Sf3a1, Sf3a2, Sf3a3, Sf3b1, Sf3b4, Sf3b6, Sfi1, Sfmbt1, Sfmbt2, Sfpq, Sfrp1, Sfrp2, Sfrp4, Sfswap, Sft2d1, Sft2d2,
Sfxn2, Sfxn3, Sfxn5, Sgcb, Sgcd, Sgce, Sgip1, Sgk1, Sgk2, Sgk3, Sgms1, Sgms2, Sgo1, Sgo2b, Sgpl1, Sgpp1, Sgpp2, Sgsh, Sgsm1, Sgsm2, Sgsm3, Sgtb, Sh2b3, Sh2d3c, Sh2d5,
Sh3bgr, Sh3bp1, Sh3bp5, Sh3bp5l, Sh3d19, Sh3gl1, Sh3gl2, Sh3gl3, Sh3glb1, Sh3glb2, Sh3kbp1, Sh3pxd2a, Sh3rf2, Sh3rf3, Sh3tc1, Shank2, Shank3, Sharpin, Shb, Shc2, Shc3, Shc4, Shcbp1l, She, Shf,
Shfl, Shisa2, Shisa3, Shisa5, Shisa6, Shisa7, Shisa9, Shisal2a, Shisal2b, Shld1, Shld2, Shmt1, Shoc2, Shox2, Shq1, Shroom1, Shroom3, Siah1a, Siah1b, Siah2, Sidt1, Sidt2, Sigirr, Siglecg, Sigmar1,
Sik1, Sik2, Sik3, Sike1, Sil1, Sim1, Sim2, Simc1, Sinhcaf, Sipa1l1, Sipa1l3, Sir2l1, Siral2, Sirpa, Sirt1, Sirt2, Sirt3, Sirt5, Sirt6, Siva1, Six1, Six2, Six3, Six5, Ska3,
Skap1, Skap2, Skic2, Skic8, Skida1, Skil, Skor1, Skp1, Skp2, Sla, Slain1, Slain2, Slc10a1, Slc10a3, Slc11a1, Slc11a2, Slc12a2, Slc12a4, Slc12a5, Slc12a6, Slc12a7, Slc12a8, Slc12a9, Slc13a2, Slc13a3,
Slc13a4, Slc13a5, Slc15a1, Slc15a4, Slc16a1, Slc16a10, Slc16a11, Slc16a12, Slc16a13, Slc16a14, Slc16a2, Slc16a5, Slc16a6, Slc16a8, Slc16a9, Slc17a2, Slc17a5, Slc17a9, Slc18b1, Slc19a1, Slc19a2, Slc1a1, Slc1a2, Slc1a3, Slc1a4,
Slc1a5, Slc1a6, Slc1a7, Slc20a1, Slc20a2, Slc22a15, Slc22a17, Slc22a20, Slc22a21, Slc22a23, Slc22a4, Slc23a2, Slc23a4, Slc24a1, Slc24a2, Slc24a3, Slc24a4, Slc25a1, Slc25a11, Slc25a12, Slc25a13, Slc25a18, Slc25a2, Slc25a20, Slc25a22,
Slc25a23, Slc25a24, Slc25a25, Slc25a26, Slc25a27, Slc25a28, Slc25a29, Slc25a3, Slc25a30, Slc25a31, Slc25a32, Slc25a33, Slc25a35, Slc25a36, Slc25a39, Slc25a4, Slc25a40, Slc25a42, Slc25a46, Slc25a48, Slc25a5, Slc25a51, Slc25a53, Slc26a10, Slc26a11,
Slc26a2, Slc26a6, Slc27a2, Slc27a3, Slc27a6, Slc29a1, Slc29a2, Slc29a3, Slc29a4, Slc2a1, Slc2a12, Slc2a13, Slc2a3, Slc2a4, Slc2a6, Slc2a7, Slc2a8, Slc30a1, Slc30a10, Slc30a2, Slc30a3, Slc30a5, Slc30a6, Slc30a7, Slc31a1,
Slc31a2, Slc33a1, Slc33a2, Slc34a2, Slc35a1, Slc35a3, Slc35a4, Slc35a5, Slc35b1, Slc35b2, Slc35b3, Slc35b4, Slc35d1, Slc35d3, Slc35e2, Slc35e3, Slc35f1, Slc35f2, Slc35f5, Slc35g2, Slc35h1, Slc36a1, Slc36a4, Slc37a1, Slc37a2,
Slc37a3, Slc38a1, Slc38a11, Slc38a2, Slc38a3, Slc38a6, Slc38a7, Slc39a1, Slc39a10, Slc39a11, Slc39a13, Slc39a14, Slc39a3, Slc39a4, Slc39a6, Slc39a7, Slc39a8, Slc39a9, Slc40a1, Slc41a1, Slc41a2, Slc43a1, Slc43a2, Slc43a3, Slc44a3,
Slc45a3, Slc45a4, Slc46a2, Slc46a3, Slc47a1, Slc47a2, Slc48a1, Slc49a3, Slc49a4, Slc4a1, Slc4a11, Slc4a1ap, Slc4a2, Slc4a3, Slc4a4, Slc4a5, Slc4a7, Slc4a8, Slc50a1, Slc51a, Slc52a2, Slc52a3, Slc5a1, Slc5a11, Slc5a2,
Slc5a3, Slc5a6, Slc5a7, Slc5a8, Slc60a1, Slc60a2a, Slc60a2b, Slc61a1, Slc66a1, Slc66a2, Slc67a2, Slc68a2, Slc6a1, Slc6a15, Slc6a16, Slc6a17, Slc6a19, Slc6a2, Slc6a20a, Slc6a21, Slc6a3, Slc6a4, Slc6a5, Slc6a7, Slc6a9,
Slc71a2, Slc75a1, Slc7a1, Slc7a10, Slc7a14, Slc7a2, Slc7a3, Slc7a4, Slc7a5, Slc7a6, Slc7a6os, Slc7a8, Slc7a9, Slc8a3, Slc8b1, Slc9a2, Slc9a3, Slc9a5, Slc9a7, Slc9a8, Slc9b1, Slc9d1, Slco2a1, Slco3a1, Slco4a1,
Slco4c1, Slco5a1, Slf2, Slfn3, Slfn5, Slfn9, Slit1, Slit2, Slit3, Slitrk2, Slitrk3, Slitrk4, Slitrk5, Slk, Slmap, Slpi, Sltm, Slu7, Slx1b, Slx4, Slx4ip, Slx9, Smad1, Smad2, Smad3,
Smad4, Smad6, Smad7, Smad9, Smagp, Smap1, Smarca1, Smarca5, Smarcc1, Smarcc2, Smarcd1, Smarcd2, Smarcd3, Smarce1, Smc1b, Smc2, Smc3, Smc4, Smc5, Smchd1, Smco1, Smco2, Smcr8, Smdt1, Smg1,
Smg5, Smg6, Smg9, Smim1, Smim10l1, Smim10l2a, Smim11, Smim13, Smim14, Smim17, Smim19, Smim20, Smim30, Smim43, Smim45, Smim5, Smim8, Smn1, Smndc1, Smo, Smoc1, Smoc2, Smox, Smpd1, Smpd2,
Smpd3, Smpd4, Smpd5, Smpdl3b, Smtnl2, Smu1, Smurf1, Smurf2, Smyd3, Smyd4, Smyd5, Snai1, Snai2, Snai3, Snap23, Snap29, Snap47, Snap91, Snapc1, Snapc2, Snapc4, Snapc5, Snapin, Snca, Sncaip,
Sncb, Snd1, Snhg11, Snhg16, Snip1, Snn, Snph, Snrk, Snrnp25, Snrnp27, Snrnp35, Snrnp40, Snrnp48, Snrnp70, Snrpa, Snrpa1, Snrpb, Snrpb2, Snrpd1, Snrpd2, Snrpd3, Snrpe, Snrpg, Snta1, Sntb1,
Sntb2, Sntg1, Sntg2, Snu13, Snupn, Snx1, Snx10, Snx12, Snx14, Snx15, Snx16, Snx18, Snx19, Snx20, Snx21, Snx25, Snx27, Snx29, Snx3, Snx30, Snx32, Snx33, Snx5, Snx7, Snx8,
Sobp, Socs1, Socs2, Socs3, Socs4, Socs5, Sod1, Sohlh2, Son, Sorbs1, Sorbs2, Sorbs3, Sorcs1, Sorcs2, Sorcs3, Sord, Sorl1, Sort1, Sos1, Sowahb, Sowahc, Sowahd, Sox11, Sox12, Sox13,
Sox14, Sox17, Sox18, Sox21, Sox30, Sox5, Sox6, Sox7, Sox8, Sox9, Sp140l2, Sp2, Sp3, Sp5, Sp6, Sp9, Spaca6, Spaca7b, Spaca9, Spag5, Spag6, Spart, Spata1, Spata16, Spata17,
Spata18, Spata20, Spata22, Spata24, Spata2l, Spata3, Spata31e2, Spata32, Spata6, Spata6l, Spats2, Spats2l, Spcs2, Spdl1, Spdya, Spdye4b, Specc1, Specc1l, Spef1l, Speg, Spesp1, Spg7, Sphk1, Spic, Spice1,
Spin1, Spin2c, Spink10, Spink2, Spint1, Spint2, Spmip7, Spmip8, Spns1, Spo11, Spock1, Spock2, Spock3, Spon1, Spop, Spout1, Sppl2a, Sppl2b, Sppl3, Spr, Spred1, Spring1, Sprn, Sprtn, Spry1,
Spryd3, Spryd4, Spryd7, Spsb1, Spsb4, Sptan1, Sptb, Sptbn1, Sptbn4, Sptlc1, Sptssa, Sptssb, Spty2d1, Spz1, Sqle, Sqor, Srcap, Srcin1, Srd5a1, Srd5a3, Srebf1, Srebf2, Srek1ip1, Srf, Srgap1,
Srgap2, Srl, Srm, Srms, Srp19, Srp68, Srp9, Srpk1, Srpra, Srr, Srrm1, Srrm2, Srrm3, Srrm4, Srsf1, Srsf10, Srsf11, Srsf12, Srsf2, Srsf3, Srsf4, Srsf6, Srsf9, Srxn1, Ss18,
Ss18l2, Ssb, Ssbp2, Ssbp3, Ssbp4, Ssc4d, Ssh2, Ssna1, Sspo, Ssr1, Ssrp1, Sst, Sstr1, Sstr2, Sstr4, Ssu72, Ssx2ip, St13, St14, St3gal1, St3gal3, St3gal4, St3gal5, St3gal6, St6gal1,
St6gal2, St6galnac2, St6galnac3, St6galnac5, St6galnac6, St7, St7l, St8sia2, St8sia3, St8sia4, St8sia5, St8sia6, Stab1, Stac, Stag1, Stag2, Stag3, Stam, Stam2, Stambpl1, Stard10, Stard13, Stard3, Stard4, Stard6,
Stard7, Stard9, Stat3, Stat6, Stau1, Stau2, Stc2, Steap1, Steap2, Steap3, Stim2, Stimate, Stip1, Stk10, Stk11, Stk11ip, Stk24, Stk25, Stk26, Stk3, Stk31, Stk32a, Stk32b, Stk33, Stk35,
Stk36, Stk38, Stk39, Stk4, Stk40, Stkld1, Stmn1, Stn1, Stom, Stoml2, Ston1, Ston2, Stox1, Stox2, Stpg1, Stpg2, Stpg4, Stra6, Stra8, Stradb, Strap, Strip1, Stt3a, Stt3b, Stum,
Stx11, Stx12, Stx16, Stx17, Stx18, Stx1a, Stx4a, Stx6, Stx7, Stxbp2, Stxbp3, Stxbp5, Stxbp5l, Stxbp6, Styxl1, Styxl2, Sub1, Sucla2, Suclg1, Suds3, Sufu, Sugp1, Sugp2, Sulf1, Sulf2,
Sult2b1, Sult4a1, Sult6b1, Sumf1, Sumf2, Sumo1, Sumo2, Sun1, Sun2, Sun3, Suox, Supt16, Supt20, Supt3, Supt4a, Supt7l, Supv3l1, Surf1, Surf2, Surf4, Surf6, Susd1, Susd3, Susd4, Susd5,
Susd6, Suv39h2, Suz12, Sv2a, Sv2b, Sv2c, Svep1, Svil, Svop, Svs5, Swi5, Swsap1, Swt1, Syce1, Syce1l, Syce2, Syce3, Sycp1, Sycp2, Sycp2l, Sycp3, Syde2, Syf2, Syk, Sympk,
Syn1, Syn2, Syn3, Sync, Syndig1, Syne2, Syne3, Syne4, Syngr2, Syngr4, Synj2, Synj2bp, Synm, Synpo, Synpo2, Synrg, Sypl1, Sypl2, Sys1, Syt1, Syt10, Syt11, Syt12, Syt13, Syt14,
Syt15, Syt16, Syt2, Syt5, Syt6, Syt7, Syt8, Syt9, Sytl2, Szt2, T, Tab1, Tab2, Tab3, Tac1, Tacc3, Taco1, Tacr1, Tacr3, Tada1, Tada2a, Tada2b, Tada3, Taf1, Taf10,
Taf11, Taf12, Taf13, Taf15, Taf1b, Taf1c, Taf4, Taf4b, Taf6l, Taf7, Taf7l, Taf7l2, Taf9, Taf9b, Tafa1, Tafa3, Tafa4, Tafa5, Tagap, Tagln, Tagln2, Tal1, Tal2, Tamalin, Tamm41,
Tanc1, Tanc2, Tango2, Taok2, Taok3, Tap1, Tap2, Tapt1, Tarbp1, Tarbp2, Tardbp, Tars1, Tars2, Tas1r1, Tasor, Tasor2, Tasp1, Tatdn2, Tax1bp3, Tbc1d1, Tbc1d10b, Tbc1d10c, Tbc1d12, Tbc1d13, Tbc1d14,
Tbc1d15, Tbc1d16, Tbc1d17, Tbc1d2, Tbc1d20, Tbc1d22a, Tbc1d24, Tbc1d31, Tbc1d32, Tbc1d4, Tbc1d5, Tbc1d7, Tbc1d8b, Tbc1d9, Tbc1d9b, Tbcb, Tbcc, Tbccd1, Tbcd, Tbce, Tbcel, Tbk1, Tbkbp1, Tbl1xr1, Tbl2,
Tbl3, Tbpl1, Tbr1, Tbrg1, Tbrg4, Tbx1, Tbx15, Tbx18, Tbx2, Tbx20, Tbx3, Tbx5, Tbxa2r, Tbxas1, Tc2n, Tcaf1, Tcaim, Tcam1, Tcea1, Tcea2, Tcea3, Tceal1, Tceal8, Tceanc, Tcerg1,
Tcerg1l, Tcf12, Tcf15, Tcf19, Tcf21, Tcf24, Tcf25, Tcf3, Tcf4, Tcf7, Tcf7l2, Tchp, Tcim, Tcirg1, Tcl1, Tcn2, Tcof1, Tcp1, Tcp11, Tcp11l1, Tcp11l2, Tcte2, Tctn1, Tctn3, Tdh,
Tdp2, Tdpoz2, Tdrd1, Tdrd12, Tdrd3, Tdrd5, Tdrd6, Tdrd7, Tdrd9, Tdrkh, Tead2, Tead3, Tec, Tecr, Tedc1, Tedc2, Teddm2, Tef, Tek, Tekt1, Tekt5, Telo2, Ten1, Tenm2, Tenm3,
Tenm4, Tent2, Tent4a, Tent5a, Tent5c, Tent5d, Terb1, Terb2, Tert, Tes, Tesc, Tesk1, Tesk2, Tesmin, Tet2, Tet3, Tex10, Tex101, Tex11, Tex12, Tex13c2, Tex14, Tex15, Tex19.1, Tex2,
Tex22, Tex26, Tex264, Tex30, Tex9, Tfam, Tfap2b, Tfap2c, Tfap2d, Tfap4, Tfb1m, Tfb2m, Tfcp2, Tfdp2, Tfe3, Tfeb, Tfg, Tfip11, Tfr2, Tfrc, Tgfa, Tgfb1, Tgfb2, Tgfb3, Tgfbi,
Tgfbr1, Tgfbr2, Tgfbr3l, Tgif2, Tgm6, Tgoln1, Tgs1, Thada, Thap11, Thap12, Thap2, Thap7, Thbs1, Thbs2, Thbs4, Them4, Them7, Themis2, Thg1l, Thoc1, Thoc3, Thoc7, Thop1, Thpo, Thrap3,
Thrb, Thsd1, Thsd7a, Thsd7b, Thumpd1, Thumpd2, Thyn1, Tia1, Tial1, Tiam1, Tifa, Tigar, Tigd2, Tigd5, Timcc, Timd5, Timeless, Timm10, Timm10b, Timm13, Timm17a, Timm17b, Timm21, Timm22, Timm23,
Timm44, Timm50, Timm9, Timp2, Timp4, Tinagl1, Tiparp, Tiprl, Tirap, Tjp1, Tjp2, Tjp3, Tkfc, Tkt, Tktl1, Tktl2, Tlcd1, Tlcd2, Tlcd3a, Tlcd4, Tle1, Tle2, Tle3, Tle4, Tle6,
Tlk2, Tll1, Tll2, Tln1, Tlr2, Tlr3, Tlr5, Tlx2, Tlx3, Tm2d1, Tm2d2, Tm2d3, Tm4sf5, Tm6sf1, Tm7sf2, Tm7sf3, Tm9sf2, Tm9sf3, Tm9sf5, Tma16, Tmbim1, Tmbim4, Tmc5, Tmc6, Tmc7,
Tmc8, Tmcc1, Tmcc2, Tmcc3, Tmco1, Tmed1, Tmed10, Tmed2, Tmed3, Tmed4, Tmed5, Tmed6, Tmed7, Tmed8, Tmed9, Tmeff2, Tmem106b, Tmem106c, Tmem107, Tmem108, Tmem109, Tmem11, Tmem117, Tmem120a, Tmem120b,
Tmem121b, Tmem123, Tmem125, Tmem126a, Tmem126b, Tmem128, Tmem129, Tmem130, Tmem131, Tmem131l, Tmem132a, Tmem132b, Tmem132c, Tmem132d, Tmem132e, Tmem135, Tmem141, Tmem143, Tmem144, Tmem147, Tmem150a, Tmem150c, Tmem154, Tmem161a, Tmem164,
Tmem165, Tmem167, Tmem168, Tmem169, Tmem170, Tmem170b, Tmem171, Tmem175, Tmem177, Tmem178, Tmem178b, Tmem179, Tmem179b, Tmem181a, Tmem183a, Tmem184a, Tmem184b, Tmem185a, Tmem19, Tmem190, Tmem191, Tmem198, Tmem198b, Tmem200b, Tmem200c,
Tmem203, Tmem205, Tmem215, Tmem216, Tmem217b, Tmem218, Tmem219, Tmem221, Tmem223, Tmem229b, Tmem230, Tmem234, Tmem237, Tmem238, Tmem242, Tmem243, Tmem25, Tmem255a, Tmem258, Tmem26, Tmem260, Tmem263, Tmem265, Tmem266, Tmem267,
Tmem268, Tmem270, Tmem271rt, Tmem275, Tmem33, Tmem37, Tmem38a, Tmem38b, Tmem39a, Tmem40, Tmem41b, Tmem42, Tmem43, Tmem44, Tmem45a, Tmem53, Tmem54, Tmem62, Tmem63a, Tmem63b, Tmem63c, Tmem65, Tmem68, Tmem70, Tmem74b,
Tmem79, Tmem80, Tmem88, Tmem89, Tmem8b, Tmem9, Tmem91, Tmem94, Tmem97, Tmem98, Tmem9b, Tmf1, Tmie, Tmod1, Tmod2, Tmppe, Tmprss11a, Tmprss12, Tmprss13, Tmprss2, Tmprss3, Tmprss5, Tmtc1, Tmtc3, Tmtc4,
Tmub1, Tmx1, Tnc, Tnfaip2, Tnfaip3, Tnfaip6, Tnfaip8, Tnfaip8l1, Tnfaip8l2, Tnfaip8l3, Tnfrsf11a, Tnfrsf12a, Tnfrsf13b, Tnfrsf1a, Tnfrsf1b, Tnfrsf21, Tnfrsf22, Tnfrsf23, Tnfrsf25, Tnfrsf8, Tnfrsf9, Tnfsf10, Tnfsf9, Tnik, Tnip1,
Tnip2, Tnk1, Tnk2, Tnks, Tnni1, Tnni2, Tnni3, Tnnt1, Tnpo1, Tnpo2, Tnpo3, Tnr, Tnrc18, Tnrc6c, Tns1, Tns3, Tns4, Tob1, Tob2, Togaram1, Tom1, Tom1l1, Tom1l2, Tomm20, Tomm34,
Tomm5, Tomm6, Top1, Top1mt, Top2a, Top2b, Top3a, Top3b, Top6bl, Topaz1, Topbp1, Tor1aip1, Tor1aip2, Tor1b, Tor2a, Tor3a, Tox, Tox2, Tox3, Tox4, Tpbg, Tpd52, Tpd52l1, Tpgs2, Tph1,
Tpk1, Tpm1, Tpm2, Tpm3, Tpm3-rs7, Tpmt, Tpp1, Tpp2, Tppp3, Tpr, Tpra1, Tprg1l, Tprn, Tpsg1, Tpst1, Tpst2, Tpt1, Tra2b, Trabd, Trabd2b, Tradd, Traf3, Traf3ip2, Traf5, Traf6,
Traip, Traj9, Trak2, Tram1, Tram2, Trank1, Trap1, Trappc10, Trappc11, Trappc5, Trappc6a, Trappc8, Trappc9, Trbj2-7, Trbv12-1, Trbv12-2, Trbv16, Trbv31, Trdmt1, Trex1, Trgc1, Trh, Trhde, Triap1, Trib1,
Trib2, Trib3, Tril, Trim11, Trim14, Trim16, Trim17, Trim2, Trim23, Trim25, Trim26, Trim27, Trim28, Trim3, Trim32, Trim34a, Trim35, Trim36, Trim37, Trim41, Trim44, Trim45, Trim46, Trim47, Trim50,
Trim52, Trim56, Trim58, Trim59, Trim6, Trim65, Trim67, Trim68, Trim69, Trim7, Trim9, Trio, Triobp, Trip11, Trip12, Trip13, Trip4, Trip6, Triqk, Trir, Trit1, Trmo, Trmt1, Trmt10a, Trmt10c,
Trmt112, Trmt2a, Trmt5, Trmt6, Trmt61a, Trmt9b, Trnau1ap, Trnp1, Trnt1, Tro, Troap, Trp53, Trp53bp1, Trp53bp2, Trp53i11, Trp53i13, Trp53inp1, Trp53inp2, Trp53rka, Trp53rkb, Trp73, Trpa1, Trpc3, Trpc4, Trpc5,
Trpc6, Trpm1, Trpm2, Trpm3, Trpm4, Trpm5, Trpm6, Trpm7, Trpm8, Trpv4, Trrap, Trub1, Tsc1, Tsc2, Tsc22d1, Tsc22d2, Tsc22d3, Tsc22d4, Tsen2, Tsen34, Tsen54, Tsfm, Tsg101, Tsga10, Tsga10ip,
Tshr, Tshz1, Tshz2, Tsks, Tsku, Tsn, Tsnax, Tspan11, Tspan12, Tspan13, Tspan15, Tspan18, Tspan2, Tspan3, Tspan31, Tspan33, Tspan4, Tspan5, Tspan6, Tspan9, Tspo, Tspoap1, Tspyl1, Tspyl5, Tsr1,
Tsr3, Tssk3, Tssk6, Tst, Tstd2, Ttbk2, Ttc13, Ttc14, Ttc16, Ttc19, Ttc21a, Ttc21b, Ttc22, Ttc23, Ttc27, Ttc29, Ttc3, Ttc33, Ttc34, Ttc38, Ttc39a, Ttc39d, Ttc4, Ttc6, Ttc7,
Ttc7b, Ttc8, Ttc9, Ttc9c, Ttf2, Tti1, Ttk, Ttll1, Ttll10, Ttll11, Ttll4, Ttll7, Ttll8, Ttll9, Ttpal, Ttyh1, Ttyh3, Tub, Tuba1a, Tuba1b, Tuba3a, Tuba4a, Tuba8, Tubb2a, Tubb2b,
Tubb5, Tubb6, Tubd1, Tube1, Tubg1, Tubgcp2, Tubgcp3, Tubgcp4, Tubgcp5, Tubgcp6, Tuft1, Tulp1, Tulp4, Tunar, Tusc1, Tut1, Tut4, Tut7, Tvp23b, Twist1, Twnk, Txlna, Txn1, Txn2, Txndc11,
Txndc12, Txndc15, Txndc16, Txndc17, Txndc2, Txndc5, Txndc9, Txnip, Txnl1, Txnl4a, Txnrd1, Txnrd2, Tymp, Tyms, Tyro3, Tyw1, Tyw3, Tyw5, U2af1, U2af1l4, U2af2, U2surp, U90926, Uaca, Uap1,
Uba1, Uba2, Ubald1, Ubald2, Ubap2, Ubap2l, Ubc, Ube2b, Ube2c, Ube2d1, Ube2d2a, Ube2d2b, Ube2e1, Ube2e2, Ube2e3, Ube2f, Ube2g1, Ube2i, Ube2j1, Ube2j2, Ube2l6, Ube2m, Ube2q1, Ube2q2, Ube2ql1,
Ube2r2, Ube2t, Ube2v1, Ube2v2, Ube2w, Ube3a, Ube3b, Ube3d, Ube4a, Ube4b, Ubfd1, Ubiad1, Ubl3, Ubl4a, Ubl5, Ubl7, Ublcp1, Ubn1, Ubn2, Ubox5, Ubp1, Ubqln1, Ubqln4, Ubr1, Ubr2,
Ubr4, Ubr7, Ubtd1, Ubxn1, Ubxn10, Ubxn11, Ubxn4, Ubxn6, Ubxn7, Ubxn8, Uchl1, Uchl3, Uchl5, Uck1, Uckl1, Ucp1, Ucp2, Uevld, Ufd1, Ufl1, Ufm1, Ufsp1, Ufsp2, Uggt2, Ugp2,
Ugt1a1, Ugt1a5, Ugt3a1, Ugt8a, Uhrf1, Uhrf2, Ulbp1, Ulk1, Ulk2, Ulk3, Ulk4, Umad1, Umps, Unc119b, Unc13a, Unc13b, Unc13c, Unc45a, Unc45b, Unc50, Unc5a, Unc5c, Unc5d, Unc79, Unc80,
Uncx, Ung, Unkl, Upb1, Upf1, Upf3a, Upk2, Upk3a, Upp1, Upp2, Uqcc1, Uqcc2, Uqcc3, Uqcc4, Uqcc6, Uqcr10, Uqcrb, Uqcrc1, Uqcrfs1, Uqcrq, Urah, Urb1, Urb2, Urgcp, Urm1,
Uros, Use1, Usf1, Usf2, Uso1, Usp1, Usp10, Usp13, Usp16, Usp19, Usp2, Usp20, Usp21, Usp25, Usp27x, Usp28, Usp3, Usp30, Usp31, Usp32, Usp33, Usp35, Usp36, Usp37, Usp38,
Usp39, Usp40, Usp42, Usp43, Usp47, Usp49, Usp53, Usp6nl, Usp8, Usp9x, Uspl1, Ust, Utp14b, Utp18, Utp20, Utp23, Utp25, Utp3, Utp4, Uvrag, Uxs1, Vac14, Vamp1, Vamp3, Vamp4,
Vamp8, Vangl1, Vangl2, Vapa, Vars1, Vars2, Vash1, Vash2, Vat1, Vat1l, Vav1, Vav2, Vav3, Vax1, Vax2, Vcan, Vcf1, Vcl, Vdac1, Vdac2, Vdac3, Vdr, Vegfa, Vezf1, Vezt,
Vgf, Vgll2, Vgll3, Vgll4, Vhl, Vim, Vipr1, Vipr2, Virma, Vkorc1, Vkorc1l1, Vldlr, Vma21, Vmn1r202, Vmn1r4, Vmn1r87, Vmp1, Vopp1, Vpreb1a, Vps11, Vps13b, Vps13c, Vps13d, Vps16, Vps18,
Vps26a, Vps26c, Vps28, Vps29, Vps33a, Vps35, Vps35l, Vps36, Vps37b, Vps37c, Vps39, Vps45, Vps4b, Vps50, Vps51, Vps52, Vps53, Vps72, Vps8, Vrk2, Vrk3, Vrtn, Vsig10, Vsig2, Vsir,
Vsnl1, Vstm2a, Vstm2b, Vsx1, Vta1, Vti1a, Vti1b, Vwa1, Vwa2, Vwa3b, Vwa5b2, Vwc2, Vwf, Wac, Wap, Wapl, Wars2, Wasf1, Washc1, Washc2, Washc3, Washc4, Washc5, Wasl, Wbp1,
Wbp11, Wbp2, Wbp2nl, Wdfy1, Wdfy3, Wdhd1, Wdr1, Wdr11, Wdr17, Wdr19, Wdr26, Wdr27, Wdr3, Wdr31, Wdr35, Wdr36, Wdr38, Wdr4, Wdr41, Wdr43, Wdr45b, Wdr47, Wdr54, Wdr55, Wdr5b,
Wdr62, Wdr73, Wdr75, Wdr76, Wdr77, Wdr81, Wdr82, Wdr86, Wdr89, Wdr90, Wdr91, Wdr93, Wdr95, Wdsub1, Wdtc1, Wee1, Wfdc10, Wfdc21, Wfdc3, Wfikkn2, Wfs1, Whamm, Whr1, Whrn, Wif1,
Wipf1, Wipf2, Wipf3, Wipi1, Wipi2, Wiz, Wls, Wnk2, Wnk4, Wnt1, Wnt10b, Wnt11, Wnt16, Wnt2, Wnt2b, Wnt3, Wnt5a, Wnt5b, Wnt6, Wnt7a, Wnt7b, Wnt8a, Wrap53, Wrap73, Wrnip1,
Wsb1, Wsb2, Wscd1, Wscd2, Wtap, Wtip, Wwc1, Wwc2, Wwox, Wwp1, Wwp2, Wwtr1, Xkr4, Xkr5, Xkr8, Xlr, Xlr3c, Xlr4a, Xndc1, Xntrpc, Xpa, Xpc, Xpnpep1, Xpnpep3, Xpo1,
Xpo4, Xpo5, Xpo6, Xpo7, Xpot, Xrcc2, Xrcc3, Xrcc4, Xrcc5, Xrcc6, Xrn1, Xrn2, Xrra1, Xtbd1, Xylt1, Xylt2, Yae1d1, Yaf2, Yap1, Yars1, Yars2, Ybx1, Ybx2, Yeats4, Yif1a,
Yipf2, Yipf6, Yjefn3, Yju2b, Ykt6, Ylpm1, Yme1l1, Yod1, Ypel5, Ythdc1, Ythdf1, Ythdf3, Ywhab, Ywhae, Ywhag, Ywhah, Ywhaq, Ywhaz, Yy1, Yy2, Zap70, Zar1, Zbed3, Zbed4, Zbtb10,
Zbtb14, Zbtb16, Zbtb18, Zbtb20, Zbtb21, Zbtb24, Zbtb25, Zbtb26, Zbtb32, Zbtb33, Zbtb34, Zbtb35, Zbtb38, Zbtb39, Zbtb4, Zbtb40, Zbtb41, Zbtb43, Zbtb44, Zbtb46, Zbtb47, Zbtb49, Zbtb6, Zbtb7a, Zbtb7b,
Zbtb7c, Zbtb8os, Zbtb9, Zc3h12a, Zc3h12b, Zc3h12c, Zc3h12d, Zc3h13, Zc3h14, Zc3h15, Zc3h18, Zc3h3, Zc3h4, Zc3h6, Zc3h7a, Zc3hav1, Zc3hav1l, Zc4h2, Zcchc14, Zcchc17, Zcchc18, Zcchc2, Zcchc24, Zcchc3, Zcchc7,
Zcchc8, Zcchc9, Zcrb1, Zcwpw1, Zdbf2, Zdhhc1, Zdhhc13, Zdhhc14, Zdhhc16, Zdhhc17, Zdhhc18, Zdhhc2, Zdhhc20, Zdhhc21, Zdhhc23, Zdhhc24, Zdhhc3, Zdhhc4, Zdhhc6, Zdhhc7, Zeb1, Zeb2, Zer1, Zfand3, Zfand4,
Zfas1, Zfc3h1, Zfhx3, Zfhx4, Zfp1, Zfp1006, Zfp101, Zfp105, Zfp106, Zfp109, Zfp11, Zfp110, Zfp113, Zfp114, Zfp119b, Zfp12, Zfp128, Zfp13, Zfp142, Zfp146, Zfp148, Zfp160, Zfp169, Zfp180, Zfp185,
Zfp2, Zfp202, Zfp207, Zfp219, Zfp235, Zfp236, Zfp239, Zfp24, Zfp248, Zfp251, Zfp26, Zfp260, Zfp263, Zfp266, Zfp27, Zfp277, Zfp28, Zfp280b, Zfp280c, Zfp280d, Zfp286, Zfp287, Zfp292, Zfp3, Zfp30,
Zfp316, Zfp318, Zfp319, Zfp322a, Zfp329, Zfp334, Zfp335, Zfp341, Zfp346, Zfp35, Zfp354b, Zfp354c, Zfp365, Zfp366, Zfp367, Zfp369, Zfp36l1, Zfp36l2, Zfp36l3, Zfp37, Zfp382, Zfp383, Zfp384, Zfp385b, Zfp386,
Zfp39, Zfp395, Zfp398, Zfp40, Zfp408, Zfp41, Zfp414, Zfp422, Zfp423, Zfp426, Zfp428, Zfp429, Zfp438, Zfp444, Zfp451, Zfp459, Zfp462, Zfp467, Zfp473, Zfp493, Zfp503, Zfp507, Zfp51, Zfp512, Zfp516,
Zfp518a, Zfp518b, Zfp521, Zfp536, Zfp54, Zfp558, Zfp560, Zfp568, Zfp57, Zfp574, Zfp575, Zfp583, Zfp592, Zfp593, Zfp597, Zfp60, Zfp606, Zfp608, Zfp612, Zfp617, Zfp619, Zfp62, Zfp622, Zfp623, Zfp629,
Zfp637, Zfp638, Zfp639, Zfp64, Zfp641, Zfp644, Zfp65, Zfp652, Zfp653, Zfp655, Zfp658, Zfp661, Zfp663, Zfp664, Zfp667, Zfp672, Zfp677, Zfp687, Zfp688, Zfp689, Zfp69, Zfp691, Zfp692, Zfp696, Zfp697,
Zfp7, Zfp703, Zfp706, Zfp707, Zfp708, Zfp709, Zfp715, Zfp729a, Zfp738, Zfp74, Zfp740, Zfp747l1, Zfp760, Zfp764, Zfp768, Zfp770, Zfp771, Zfp777, Zfp786, Zfp787, Zfp788, Zfp790, Zfp791, Zfp800, Zfp804a,
Zfp804b, Zfp81, Zfp810, Zfp819, Zfp82, Zfp820, Zfp821, Zfp825, Zfp827, Zfp850, Zfp853, Zfp866, Zfp867, Zfp868, Zfp871, Zfp872, Zfp882, Zfp9, Zfp90, Zfp91, Zfp92, Zfp933, Zfp936, Zfp938, Zfp94,
Zfp940, Zfp941, Zfp947, Zfp948, Zfp950, Zfp954, Zfp956, Zfp957, Zfp958, Zfp960, Zfp963, Zfp975, Zfp981, Zfp984, Zfp985, Zfp988, Zfp989, Zfp990, Zfp994, Zfp995, Zfpl1, Zfpm1, Zfpm2, Zfr, Zfr2,
Zfyve16, Zfyve19, Zfyve21, Zfyve26, Zfyve27, Zfyve9, Zgpat, Zgrf1, Zhx1, Zhx2, Zhx3, Zic1, Zic3, Zic4, Zic5, Zik1, Zkscan1, Zkscan16, Zkscan2, Zkscan3, Zkscan4, Zkscan6, Zkscan8, Zmat1, Zmat3,
Zmat4, Zmat5, Zmiz1, Zmiz2, Zmpste24, Zmym2, Zmym6, Zmynd10, Zmynd11, Zmynd12, Zmynd15, Zmynd19, Zmynd8, Znfx1, Znhit6, Znrd2, Znrf1, Znrf2, Znrf3, Zp2, Zp3, Zpbp, Zpbp2, Zpr1, Zranb2,
Zrsr2-ps1, Zscan10, Zscan12, Zscan2, Zscan22, Zscan26, Zscan29, Zscan5b, Zswim1, Zswim2, Zswim5, Zswim6, Zswim7, Zswim8, Zswim9, Zup1, Zwilch, Zwint, Zxdc, Zyx, Zzef1
